Chromosome 12
Gallus gallus, miEAA, miRBase Chromosomes mature

microRNAs (29):
gga-let-7a-5p gga-let-7d gga-let-7f-3p gga-let-7f-5p gga-let-7g-3p gga-let-7g-5p gga-miR-12220-3p gga-miR-12220-5p gga-miR-12221-2-3p gga-miR-12221-3p gga-miR-12221-5p gga-miR-135a-1-3p gga-miR-135a-5p gga-miR-1550-3p gga-miR-1550-5p gga-miR-1563 gga-miR-1572 gga-miR-1678 gga-miR-1711 gga-miR-1719 gga-miR-1731-3p gga-miR-1731-5p gga-miR-1783 gga-miR-1787 gga-miR-191-3p
gga-miR-191-5p gga-miR-425-3p gga-miR-425-5p gga-miR-6684-5p
